filamin binding
Macaca mulatta, Gene Ontology annotations

Binding to a filamin, any member of a family of high molecular mass cytoskeletal proteins that crosslink actin filaments to form networks and stress fibers. Filamins contain an amino-terminal alpha-actinin-like actin binding domain, which is followed by a rod-domain composed of 4 to 24 100-residue repetitive segments including a carboxy-terminal dimerization domain.

Identifier: GO:0031005
Synonyms: filamin C binding; filamin-B binding
Parent terms: is a cytoskeletal protein binding
Aspect: molecular function
Evidence codes: IBA biological aspect of ancestor; IEA electronic annotation

Genes annotated directly (3):
- FBLIM1 (filamin binding LIM protein 1): enables, IBA; IEA
- RFLNB (refilin B): enables, IBA; IEA
- RFLNA (refilin A): enables, IBA; IEA

Genes annotated directly: enables, IEA (8):
TMEM67, MICALL2, DPYSL4, CRMP1, DPYSL3, SYNPO2, NEBL, HSPB7
